HCC827
Homo sapiens, Harmonizome dataset CCLE Cell Line Gene Mutation Profiles

Set type: cell line
Association: gene-cell line associations by mutation of gene in cell line
Measurement: gene mutation by hybrid capture sequencing

Genes (80):
MYO18B, EWSR1, RPS6KA5, AKAP12, TNFRSF1B, DAB1, MAPKAPK3, PIK3C2G, NUDT11, RPS6KL1, CHD1, FGR, NSD2, MYB, PRKDC, ILK, ALPK3, DSTYK, CLTCL1, TRIM36, RBPJ, DLC1, NCAM1, TNKS2, TP53,
GRAMD1B, EGFR, EIF3A, EML4, NKD2, NCOA3, HNF1A, TTBK1, MAP3K14, NPR1, PTCH1, CHD8, CARD10, NEK3, CACNB2, ADAM32, PDE4DIP, ADAM17, OR2L13, LRP6, MAP3K1, EPS15, ACACA, FGF4, GPC3,
NLRP3, N4BP2, MARK2, PAX3, TTN, FGFR3, DPYD, RECQL4, GUCY2C, ETV1, EIF4E, TRIM33, AAK1, ADCK1, SEPTIN6, TENM1, RAPGEF2, MAST4, NFIA, MAML3, ADAMTS2, STK31, PIK3C2A, CNTN6, ADAM28,
ALPK2, GRIA3, NR1H2, TNRC6B, ALPK1
